# oxidoreductase activity, acting on other nitrogenous compounds as donors

Organism: Canis lupus familiaris
Source: Gene Ontology annotations
Aspect: molecular function
Evidence codes: IEA electronic annotation

Catalysis of an oxidation-reduction (redox) reaction in which a nitrogenous group, excluding NH and NH2 groups, acts as a hydrogen or electron donor and reduces a hydrogen or electron acceptor.

Genes annotated directly (1):
- NQO2 (N-ribosyldihydronicotinamide:quinone dehydrogenase 2): enables, IEA

Further genes annotated to more specific terms (10):
- CYGB (cytoglobin)
- CBS (cystathionine beta-synthase)
- SUOX (sulfite oxidase)
- MB (myoglobin)
- GMPR (guanosine monophosphate reductase)
- NGB (neuroglobin)
- UOX (urate oxidase)
- MTARC1 (mitochondrial amidoxime reducing component 1)
- GMPR2 (guanosine monophosphate reductase 2)
- CYB5R3 (cytochrome b5 reductase 3)

Identifier: GO:0016661
Parent terms: is a oxidoreductase activity
Child terms with annotated genes: nitrate reductase activity (1); oxidoreductase activity, acting on other nitrogenous compounds as donors, cytochrome as acceptor (2); oxidoreductase activity, acting on other nitrogenous compounds as donors, oxygen as acceptor (1); oxidoreductase activity, acting on other nitrogenous compounds as donors, with NAD or NADP as acceptor (2); nitrite reductase activity (6)
